Compound: ACITRETIN
Species: Homo sapiens
Database: DGIdb

Targets (16):
- GMNN (geminin DNA replication inhibitor): DTC
- IL1B (interleukin 1 beta): NCI
- KAT2A (lysine acetyltransferase 2A): DTC
- KDM4A (lysine demethylase 4A): DTC
- MAPT (microtubule associated protein tau): DTC
- PLK1 (polo like kinase 1): DTC
- RAPGEF4 (Rap guanine nucleotide exchange factor 4): DTC
- RARA (retinoic acid receptor alpha): agonist; ChEMBL, TEND, TdgClinicalTrial
- RARB (retinoic acid receptor beta): agonist; ChEMBL
- RARG (retinoic acid receptor gamma): agonist; ChEMBL
- RXRA (retinoid X receptor alpha): agonist; ChEMBL
- RXRB (retinoid X receptor beta): agonist; ChEMBL
- RXRG (retinoid X receptor gamma): agonist; ChEMBL
- STAT3 (signal transducer and activator of transcription 3): TTD
- USP1 (ubiquitin specific peptidase 1): DTC
- VDR (vitamin D receptor): DTC
